Disease: Spinocerebellar ataxia type 32
Species: Homo sapiens
Database: Orphanet rare diseases and associated genes
Description: An autosomal dominant cerebellar ataxia type 1 that is characterized by ataxia and cognitive impairment. Azoospermia is a typical feature in affected males.
Identifier: ORPHA:276183
Parent terms: is a Autosomal dominant cerebellar ataxia type I; is a Rare syndromic intellectual disability without multiple congenital anomalies/dysmorphic syndrome

Associated genes (1):
- SCA32: disease-causing germline mutation(s)
